# triosephosphate isomerase deficiency

Organism: Saccharomyces cerevisiae S288C
Source: Alliance of Genome Resources disease annotations
Evidence codes: IEA electronic annotation; ISS sequence or structural similarity

A glucose metabolism disorder that is characterized by chronic haemolytic anaemia, cardiomyopathy, susceptibility to infections and severe neurological dysfunction, and has material basis in the triosephosphate isomerase enzyme (TPI1) gene inherited as an autosomal recessive trait.

Associated genes (1):
- TPI1 (triose-phosphate isomerase TPI1): implicated, ISS based on TPI1 (Hsa) PMID:24598263 | implicated via orthology, IEA based on TPI1 (Hsa), Tpi (Dme), Tpi1 (Mmu)

Identifier: DOID:0050884
Synonyms: TPID; triose phosphate-isomerase deficiency
Parent terms: is a congenital nonspherocytic hemolytic anemia; is a glucose metabolism disease
